# positive regulation of substrate-dependent cell migration, cell attachment to substrate (GO:1904237)

Organism: Homo sapiens
Source: miEAA, GO Annotations indirect mature

microRNAs (8):
hsa-let-7g-5p hsa-miR-1-3p hsa-miR-140-3p hsa-miR-200b-3p hsa-miR-200c-3p hsa-miR-218-5p hsa-miR-26b-5p hsa-miR-615-3p
